Organism: Homo sapiens
Source: DisGeNET, curated associations
Class: Congenital Abnormality

Associated genes (4):
- ITGB4 (integrin subunit beta 4): score 0.36; CTD; 1 papers
- KRT5 (keratin 5): score 0.33; GENOMICS_ENGLAND; 1 papers
- KRT14 (keratin 14): score 0.33; GENOMICS_ENGLAND; 1 papers
- EXPH5 (exophilin 5): score 0.32; CTD; 0 papers

Disease: Epidermolysis Bullosa
UMLS: C0014527
